# hydrolethalus syndrome 2

Organism: Homo sapiens
Source: GenCC gene-disease validity submissions

Genes (1):
- KIF7 (kinesin family member 7): moderate (autosomal recessive, Genomics England PanelApp); strong (autosomal recessive, Labcorp Genetics (formerly Invitae)) PMID:19666503 PMID:21552264

Identifier: MONDO:0013585
